microRNA set: embryonic body morphogenesis (GO:0010172)
Species: Mus musculus
Database: miEAA, GO Annotations indirect mature

microRNAs (6):
mmu-miR-301b-3p mmu-miR-425-5p mmu-miR-15a-5p mmu-miR-340-5p mmu-miR-466f-3p mmu-miR-203-3p
